# attention deficit hyperactivity disorder

Organism: Homo sapiens
Source: DISEASES (Jensen lab), experiments channel; confidence from 1 to 5

A specific developmental disorder that is characterized by co-existence of attentional problems and hyperactivity, with each behavior occurring infrequently alone and symptoms starting before seven years of age.

Genes annotated directly: confidence 2, TIGA (216):
RAB40C, NFAM1, SPCS1, CA10, SND1, BUD31, ROBO2, CACNA1C, MCRS1, NFAT5, GNAI2, PCDH7, ZNF654, RBFOX1, CNNM2, ZIC2, SNTG1, TNRC6A, MCRIP2, ZNF394, SLC66A2, UBE2E3, RHBDL1, CCDC78, TCF4,
ZKSCAN3, RHOT2, CADPS2, KDM4A, PHC2, SMIM15, UNC45A, MSLN, ST3GAL3, SLC5A11, RBM6, NEK4, NFIA, NEGR1, MAD1L1, STIMATE, LRRN3, WDPCP, FES, XKR6, ZSCAN23, CTTNBP2, MUSTN1, HHLA2, EFNA5,
SCARA3, DUSP6, SPATS2, SZT2, A3GALT2, SCN2A, MAN2A2, WDR90, BOLA3, ZNF655, MAGI2, ARID5B, CHRNA2, FAM186B, POC1B, KCNH3, SIX3, SMG6, REV3L, SIX2, CTDP1, SLC12A5, HYI, MAML3, SHTN1,
CACNA1D, BIRC6, C3orf38, ARTN, BORCS7, IGSF11, RTN4RL1, FEZF1, YIPF4, CD40, HS6ST3, LRRC4, PRC1, SLC35B4, TCF20, CYP17A1, TTC29, ANTKMT, METRN, ITIH1, PTPRF, CABCOCO1, IFT57, SCOC, ZNF362,
CELF2, CADM2, ZSCAN12, VAX1, TFAP2B, ATP5MF, PCCA, JMJD8, LRRC53, FOXP1, AS3MT, ATP6V0B, PDAP1, EPHX2, XYLT1, IMMP2L, IGSF21, FBXL16, WFIKKN1, ELAVL4, TANK, PIGQ, FURIN, GRIK2, PPP6C,
NR4A3, SDK1, SCAI, LRGUK, CCDC24, RAPGEF4, PDE4B, FMNL3, ASCC3, METTL26, GLT8D1, ITIH3, METTL15, HCN1, MRPS30, STUB1, AGBL4, CSRNP3, ZIC1, OVCA2, CTNNA2, ZBED8L, MSLNL, CPSF4, SFMBT1,
ZKSCAN5, CIAO3, CLU, ZIC4, PTCD1, PGBD1, SLC6A9, SIM1, FOXP2, PRPF40B, NQO1, TFAP2D, RUNX1T1, CFTR, ITIH4, THSD7B, TMEM225B, ERICH3, TNNI3K, KCNG2, RTKN2, TENM2, RCCD1, ZNF789, ENO4,
DPH2, DCC, BDNF, GNAT1, SEMA6D, HAGHL, TMEM18, MTHFD2, DPH1, FPGT, CGGBP1, LSM8, EXOC4, SORCS3, RABEPK, NDUFAF2, NCAM1, SLC60A2, RIT2, BLM, WDR24, ZNF423, POU4F2, DOCK4, MOB1A,
MYH15, B4GALT2, SEMA3F, ZSCAN31, HDDC3, NCOA5, HIC1, TM2D1, ELFN1, IPO13, CAMKMT, RBM5, TET3, WBP1L, SLC38A3, PCDH15

Genes annotated directly: confidence 1, TIGA (1040):
ADAT1, REX1BD, PHACTR1, NTNG2, ADCYAP1R1, EGLN3, MEFV, CNTNAP5, ZBTB48, CCDC170, CPNE4, ZNHIT1, JCAD, PDCD6IP, PLD2, CASP7, MCTP1, PLA2G1B, PPARA, INPP4B, LRFN2, DNAJC1, SYNGAP1, AP1S1, GABPB2,
BTN3A1, SGIP1, H2BC9, TRIM31, ESRRG, BNIPL, LRP1, ERBB4, CHEK2, MAPK14, CFAP141, CPXM2, RBM19, TULP4, LMTK1, PHF20L1, ZNF75A, STH, DPEP1, LDHA, ELL, CDH22, PTCRA, CDK14, RPL41,
IQCJ, TRMT112, WNT3, IGF1R, MINK1, GSTA4, TYW1B, CLDN17, STK32C, PSAT1, ELOVL1, BPNT1, DBP, RIN2, CAPZA2, HERC3, ZCCHC7, MED27, SCHIP1, FZD7, GBE1, PTGR3, PGAP2, ANK3, AIPL1,
GABRB2, FBXO11, CEP170, TMEM63C, MLLT10, MRPL9, RNF10, HSD17B12, DECR1, SIPA1L2, RBBP5, SHC3, NFKB1, UBA7, ELF2, HOOK1, TRIM15, RSPH3, PRUNE1, CMTR1, COL16A1, RBM43, SDCCAG8, RSRC1, ZNF804A,
PLPP7, SLC26A8, MEF2C, RPL10L, BCAT2, GABRB1, VEGFB, KIF27, CDH8, FGFBP3, TRMT9B, GPR26, HERC1, RFX3, RPN1, DNAJC19, CENPX, BEND7, MANBA, CRB2, GET1, REV1, TOP3A, PARVA, JKAMP,
BNC1, KCNK4, PMEL, IZUMO1, GBF1, TSHZ2, TOX, CYB5D1, RARB, NUFIP2, BAK1, FIS1, NAP1L5, CCDC68, BTN2A2, LDHC, TACC2, FANCI, TRPC4, PPP1R11, JADE2, GRIA1, KIAA1328, SMARCC2, SGMS1,
TYW3, RASGRF2, RAB6A, MTRFR, CMKLR1, PVALEF, MYO1A, SLC45A3, MST1R, DPYD, MRPL11, PTPRS, SSBP4, SPACA4, IRF2BPL, MYO1D, CCDC88B, MCM4, RPS6KA4, LINGO4, ZW10, HSPA12A, LARGE2, PTN, DNTT,
MSL2, VWC2L, OR2C1, KLF17, CPEB3, NR1H3, CATSPERZ, PDE1C, TMTC4, GK2, ABHD17B, THAP3, SACK1E, BRWD1, THUMPD2, WNT10B, MAT2B, TMEM71, RASGRP2, PELI3, TMEM59L, ERCC4, CHD7, TSNARE1, REG3A,
H3C6, GRID1, FLII, ARFGAP2, RGPD8, PLCL1, LRRC45, TPGS2, ZNF536, SYNE1, NAB2, SLC32A1, GPR137, SEPHS1, PCLO, CPEB4, RNF39, CLDN25, LRPPRC, CHD3, HACE1, SLC41A1, NOL4L, SHISA9, NRXN3,
MTX3, NRG3, RASL11A, TAF5, STRIP1, SIRPB2, NSFL1C, GIGYF2, MYADML2, DCXR, ELAVL2, PCCB, TERF2IP, BRINP1, SOX2, MAPT, ANXA9, ISYNA1, HOMER1, GPS1, ASPG, ZDHHC22, VRK2, SERPINE1, ETNK1,
MMP9, CHRNE, CERS2, SLC14A2, KXD1, TIGD2, ZNF335, ABLIM1, PYCR1, ACKR5, CFAP90, HABP2, BARHL2, RNF13, RYR2, KCNJ6, KDM6B, ZIC5, SAA1, AKAP6, GPATCH2, ADGRL3, GINS1, ZBTB39, KIAA0753,
VTI1A, EED, TRDN, POLG, CLN3, C2orf69, AUTS2, BMPR2, MORC1, FUT1, DUS1L, PAX5, MN1, DMRTA2, MAP2K5, SAA4, TMPRSS5, CCDC167, MYL6, POLR2B, INSYN1, CYP2J2, ABITRAM, C1orf56, ADCY2,
MRM2, CCL1, THBS4, SGSM2, DPYSL4, RABGAP1L, WNT7B, DDN, GRM3, TPM3, PRKDC, DCDC1, NRXN1, CRYBA1, COL22A1, PIMREG, STPG2, OAZ3, ABI3, POMT1, EPM2A, PEX16, IKZF2, FSTL5, AGO2,
SPHK2, SLC24A3, NAA38, SBNO1, EIF3C, MOGAT3, CAMKV, NANP, UBAP2L, NTRK3, AACS, BICRAL, PYGO2, COMMD8, RPL18, HTR3A, UTRN, H4C7, BMP8B, PHF21A, ATP8B2, ERAP1, TRHDE, PHF1, DPM3,
PSMB6, NNMT, PA2G4, MGAT4C, ASNS, APOBR, KCNJ13, RAB7A, NOCT, CUX1, KANSL1, SYT4, NSUN3, NPAS3, MAP3K20, EFHD1, CHDH, GABRA6, ZNF470, CNTN2, NLGN1, TAFA5, CLDN15, CNTROB, GABRA4,
SUOX, NTN5, UTP25, CALHM1, NOA1, FBXL22, SLC39A8, PITPNM2, QKI, PDCD11, NEMP1, KLHL3, KCNJ3, CSTF2T, ERCC8, PTPN14, CNTN3, VGF, XRCC3, H4C6, ZNF521, MLLT11, CTXND2, FLAD1, FCN1,
ESAM, GRIK1, GTF2H1, RASIP1, DNAH2, TUBA1B, DIO2, NUPR1, NCKAP5, ZNF518A, CELF3, CCDC175, HIKESHI, SPOCD1, ZSCAN32, TRIM56, ASPSCR1, ZNF207, ZNF652, MPHOSPH9, DHH, STRN4, CDH23, TIGD7, SCMH1,
RPS26, ARID2, MSH3, NRGN, ELP1, PLEKHB1, ADGRL2, PDE7A, SH2B3, CACNG4, PHOSPHO1, C2CD4D, C20orf203, ESR1, NUP210L, MCHR2, LENEP, ARMC1, FXR1, CDC42SE1, CKS2, TMEM182, PRPF18, ELOVL3, FAM168A,
LRRC27, LNPEP, COMMD2, TSLIG2, ELAPOR2, CDK5R1, HEYL, GRM8, CALN1, SUMF1, CDH13, MAPK13, OMA1, TDRKH, WNT1, ARAP2, IL27, SHC1, KCND2, TRANK1, TSPAN2, POU3F2, KARS1, ANKLE2, SIRT7,
PMCH, ANKRD11, ALMS1, AKT3, C6orf120, GABRA2, FKBP8, GAS2L3, ARID1B, ZFHX3, ERAP2, WSCD2, NAA11, ANO4, NT5C1A, HCRTR1, KDM4B, NSUN6, NDFIP2, SAA2, LAMA2, MAPKAP1, SF1, PEF1, CTNNA3,
REEP1, KMT2D, SLIT2, TSHZ3, SLX9, MAMSTR, SMCR8, FIGN, GKAP1, BAD, LRRN2, TMEM245, ALX3, ARHGAP5, DENND1A, GABARAPL2, CEMIP2, NT5C2, TTL, RAI1, TMEM132E, TSR1, TENT2, TNR, PEX6,
OLFM1, THEM5, MYL10, AP2S1, TOMM20L, ADAM15, SORL1, BTBD16, REST, HDGFL3, VMO1, ARHGAP15, SNRK, LINGO1, RHEBL1, WASHC3, PPIE, MDM4, TTC28, EPHB1, SMYD2, KDM3A, LHX8, GNMT, TRIM40,
PTPRK, DEFB112, SLC9B1, FREY1, KIZ, PRRT1B, SPAG16, LCA5L, KIAA2012, FKRP, FANCL, CRBN, TRIM10, BAG5, PPP1R16B, ZDHHC21, LUZP2, MARK3, CPSF6, CSTPP1, PRKG1, KCNC2, PLCL2, PYGM, OXCT2,
DNAJC11, SHMT1, CEBPD, ENPP7, WNT9B, ZNF184, ADARB1, TYR, PAQR3, AQP10, TRAIP, TET2, GP1BA, CUTA, ACADS, NPTN, UNC119B, MACROD2, ZP4, NCAM2, PEX39, BRMS1, VAMP3, PDK1, WWC1,
FKBP2, BBS1, OTX1, CRY2, GRIA4, BANK1, BNC2, CDK2AP1, NAT16, TMEM81, C1orf116, CD276, PDSS1, NPB, TMEM200C, CREB5, C4BPA, RANBP17, IGSF9B, BLNK, CLVS1, B4GAT1, MAPK8IP1, ZNF71, UHRF1,
DLG2, NUP37, PHF13, SREBF1, CCDC73, POLR1H, H4C8, MAEA, NPIPB8, WWTR1, LRRTM4, GUCY2D, TRIL, KCNAB3, POM121L12, CTBP1, NAT8, SETBP1, PRRG4, RASGRP1, LMBR1L, NUCKS1, GAPVD1, ALKBH5, KPNA4,
ZFYVE21, PTK2, RPL21, C10orf105, TENM4, FUT2, SNX27, SEC24A, PDE11A, TDRD9, CIPC, IKZF4, ACTN2, PCYT2, CTNND1, LRRC37A2, INKA1, SLC20A2, PLCB3, RAC3, LRRC4C, ARMH4, SPG7, CABP1, OR1F1,
PTPRN2, MKRN1, SULT1A1, TMEM242, ZBTB20, ZKSCAN2, GCM1, BPTF, CDHR4, ZNF667, CBX8, KLC1, ASCL4, MSANTD2, GRM5, PITPNM3, DDB2, ASAH2, ANAPC11, LLGL1, ANO10, CNKSR2, CACNA2D3, H2BC10, DENND1B,
SIRPD, XRN2, CA11, UNC5CL, SMIM19, NSF, RIIAD1, NTS, DACH1, UVSSA, ADGRB2, TAC3, CELF4, TMEM88, ZNF391, NOP58, C4BPB, PXN, CHMP3, MADD, PJA1, ISL1, OTX2, ARPP21, NOTUM,
MNT, ARID4A, SPOCK1, LRRTM1, NKIRAS1, MED8, SHOX2, C2CD5, CBX2, MSH6, ZEB2, MYO15A, SLC60A1, ABI1, KLHL21, RPL15, CACNG1, KIFC1, ABHD17C, PPP2R3A, ZBTB9, IZUMO3, CALB1, SLC8A1, FASN,
ATAD2B, MYO18A, SERINC5, FGFR1, DNAAF11, GLTPD2, CLYBL, KLHL29, BAIAP2, ZC3H10, SPA17, TEAD1, SYT14, SIRPB1, CHST15, LTAP1, PFKFB2, PACRG, HMGN1, ZBTB16, TGFBRAP1, DLX5, L3MBTL4, TRAF3, MON1A,
SPIDR, CAMTA1, PPP1R14B, SPON2, SCN3A, TMEM132B, POSTN, LINC03042, FGGY, FAM135B, ERMARD, STAT6, KIF2B, HPCAL4, DGKI, CAPZA3, BTN3A2, CTNNAL1, RAB19, ARL14, DYNLT2, ZNF407, ESRRA, RHOG, DAB1,
C17orf107, TAC1, PRKAG1, CISD2, MINDY1, PPP1R13B, ACTL7A, NR2F2, GRIN2A, ZMYND15, CPM, ATXN2, TRAF3IP2, TRMT61A, DENND2A, SLC28A3, RAB29, RNF217, MDGA2, NRAP, PRDM13, PBX1, HAX1, NRXN2, EFNB1,
LHX9, SLC39A12, COA8, UNC79, CKB, FGF21, TSHB, SIAE, PSMA3, KIAA0586, HIVEP1, L3HYPDH, BCL11A, NOLC1, SVIL, IGFBP7, DPP3, PRDX5, LONRF1, UBA52, CEMIP, FAF1, HMGN3, LDB1, ZSWIM6,
PCGF6, POP5, NTM, DOCK10, SH2B2, CXCL16, PLOD3, EFNA3, RPP21, ALKBH3, AFF3, HEATR1, CDC42BPB, CKS1B, TMEM163, GTF3A, POMGNT2, CSF1, H1-3, SLC1A5, MSI1, ACTL7B, WDR27, MEN1, NFASC,
ERC2, MIEF2, ZNF605, ZNF200, SIRT4, NSD3, IL21, PLSCR5, MET, ERBB3, ELK4, GPR135, ZDHHC6, PSMD11, HTR3B, LINGO2, SLC50A1, ZNF471, CCDC195, ZNF583, IARS2, CHFR, INA, EIF3M, RAB5B,
TYW5, CBX4, SETDB1, EHBP1, MAP3K7, PHF10, USH2A, GABRG1, ELMO1, ESYT1, HELZ, CHRNB3, FHL2, PITX3, NSMCE4A, MAFG, TBC1D5, FHIP2A, MSH2, DCLK3, ATP5MK, FTCDNL1, H3C7, FOXO3, METTL16,
NPAS4, RMI1, BTAF1, ZNF263, SRR, PARPBP, GGACT, TMEM181, NBEA, LYZ, CEP85L, DCST1, STIM1, FAM13A, THEM4, RPL7L1, UBE2E1, LRRTM3, RAB3GAP2, SLC29A2, RPL13, RNF227, C1orf53, USP28, FBXO9,
H3C8, UBE2D3, TRIM39, EFNA1, ZBTB7B, FYN, AMN, CRLF1, NMNAT3, MTRR, YEATS4, ARHGAP35, ZNF174, SPINK2, CACNB2, NYAP2, ANKUB1, PLEKHA5, CILK1, TRAPPC1, FOXO6, UCK1, NINL, SAR1B, GOLGA3,
YOD1, CDK2, GNGT2, SGF29, ACTR5, BRPF3, TOM1L2, GUCA1C, TIMM9, SCAF4, MUC17, MTRNR2L4, PLXNA4, MTFR1, GALNT17, CEP131, VSIG2, RIN1, C8B, B4GALNT2, IL2, MGAT5, IP6K1, EFNA4, DYRK1A,
RORC, LETM2, FBXL17, NFIB, ZFP28, SOX5, POLR1B, AHCYL1, TM4SF5, DCST2, THEMIS, KIF26A, CALHM2, SLC37A3, SKOR1, DRD2, TAGAP, ATXN7L3B, PPRC1, PRIMA1, CPNE7, HPS5, PRKD2, SULT1A2, MAP4K2,
MAB21L1, RFNG, NKAIN2, PACSIN3, MTR, DAAM1, SH3GL3, ALCAM, MYL6B, CDCA7, DLX6, CUL3, MLEC, NEUROD6, CNPY3

Identifier: DOID:1094
Synonyms: ADHD; attention deficit disorder; attention deficit disorders; attention deficit disorder with hyperactivity; attention deficit hyperactivity disorders; hyperactivity of childhood
Parent terms: is a Attention Deficit and Disruptive Behavior Disorders
